# voltage-gated monoatomic cation channel activity

Organism: Bos taurus
Source: Gene Ontology annotations
Aspect: molecular function
Evidence codes: IEA electronic annotation; ISS sequence or structural similarity

Enables the transmembrane transfer of a cation by a voltage-gated channel. A cation is a positively charged ion. A voltage-gated channel is a channel whose open state is dependent on the voltage across the membrane in which it is embedded.

Genes annotated directly (1):
- KCNQ3 (potassium voltage-gated channel subfamily Q member 3): enables, ISS; IEA

Genes annotated directly: enables, IEA (4):
- CATSPER1 (cation channel sperm associated 1)
- CACNA1E (calcium voltage-gated channel subunit alpha1 E)
- TMEM43 (transmembrane protein 43)
- HCN1 (hyperpolarization activated cyclic nucleotide gated potassium channel 1)

Further genes annotated to more specific terms (120):
CACHD1, CACNA1A, CACNA1B, CACNA1C, CACNA1D, CACNA1F, CACNA1G, CACNA1I, CACNA1S, CACNA2D1, CACNA2D3, CACNB1, CACNB2, CACNB3, CACNB4, CACNG1, CACNG2, CACNG3, CACNG4, CACNG5, CACNG7, CACNG8, CALHM1, CATSPER2, CATSPER3,
CATSPER4, CNGA4, GRM7, HCN2, HCN3, HCN4, HVCN1, KCNA1, KCNA10, KCNA2, KCNA3, KCNA4, KCNA5, KCNA6, KCNA7, KCNAB1, KCNAB2, KCNAB3, KCNB1, KCNB2, KCNC1, KCNC2, KCNC3, KCNC4, KCND1,
KCND2, KCND3, KCNE1, KCNE2, KCNE3, KCNE4, KCNE5, KCNF1, KCNG1, KCNG2, KCNG3, KCNG4, KCNH1, KCNH2, KCNH3, KCNH4, KCNH5, KCNH6, KCNH7, KCNH8, KCNJ1, KCNJ10, KCNJ11, KCNJ12, KCNJ13,
KCNJ14, KCNJ15, KCNJ16, KCNJ2, KCNJ3, KCNJ4, KCNJ5, KCNJ6, KCNJ8, KCNJ9, KCNK10, KCNK12, KCNK13, KCNK16, KCNK18, KCNK3, KCNK4, KCNK5, KCNK7, KCNK9, KCNMA1, KCNN3, KCNQ1, KCNQ2, KCNQ4,
KCNQ5, KCNS1, KCNS2, KCNS3, KCNT2, KCNV1, KCNV2, LRRC26, LRRC38, LRRC55, NCS1, OPRM1, PKD2, RYR1, SCN2B, SNAP25, TMC1, TMC2, TPCN2, TSPOAP1

Identifier: GO:0022843
Parent terms: is a voltage-gated monoatomic ion channel activity; is a monoatomic cation channel activity
Child terms with annotated genes: voltage-gated calcium channel activity (37); voltage-gated potassium channel activity (88); voltage-gated proton channel activity (1)
